PCF11 (Homo sapiens): relations recorded in MSigDB transcription factor motif sets

PCF11 has its expression controlled by ALX1; AR; CDX2; CEBPB; FOXC1; FOXF2; FOXJ2; FOXO4; GATA4; GTF2A1; GTF2A2; HAND1; HNF1A; LEF1; MAZ; MECOM; MEIS1; MYOD1; MYOG; PAX4; PCBP1; POU1F1; POU3F2; REPIN1; RFX1.
PCF11 has its expression controlled by RREB1; RUNX1; SP1; SPZ1; SREBF1; SRY; STAT1; TEF; TRAF4; UBP1; VDR; YY1; ZEB1.